Set: MODIFIED STUMVOLL INSULIN SENSITIVITY INDEX (BMI INTERACTION)
Species: Homo sapiens
Database: Enrichr library GWAS Catalog 2025
Set type: genes mapped to variants associated with a trait
Resource: https://www.ebi.ac.uk/gwas

Genes (12):
ADGRL4, AGBL1, ARHGAP40, BCL2, FGF9, GP2, ISX, NPAS3, NYAP2, PFDN4, TAFA2, TOX
